Organism: Mus musculus
Source: Alliance of Genome Resources curated wild-type expression
Aspect: anatomical structure

Genes expressed here (90):
- Adamts9 (ADAM metallopeptidase with thrombospondin type 1 motif 9): (TS20, RNA in situ) PMID:15939373; (TS22, RNA in situ) PMID:15939373; 1 more
- Alx3 (aristaless-like homeobox 3): (TS20, RNA in situ) PMID:9676189; (TS17, RNA in situ) PMID:9676189
- Amer1 (APC membrane recruitment 1): (TS20, RNA in situ) PMID:20503382
- Amer2 (APC membrane recruitment 2): (TS20, RNA in situ) PMID:20503382
- Amer3 (APC membrane recruitment 3): (TS20, RNA in situ) PMID:20503382
- Apod (apolipoprotein D): (TS23, RNA in situ) PMID:21267068
- Ar (androgen receptor): (TS26, immunohistochemistry) PMID:11735006
- Bin1 (bridging integrator 1): (TS20, RNA in situ) PMID:19633357
- Bmp7 (bone morphogenetic protein 7): (TS21, knock-in reporter) PMID:19159697
- Cavin2 (caveolae associated 2): (TS23, RNA in situ) PMID:21267068
- Clock (clock circadian regulator): (TS22, immunohistochemistry) PMID:35149920
- Col1a1 (collagen, type I, alpha 1): (TS20, RNA in situ) PMID:8785585
- Col1a2 (collagen, type I, alpha 2): (TS20, RNA in situ) PMID:8785585
- Cxcl2 (C-X-C motif chemokine ligand 2): (TS21, immunohistochemistry) PMID:11444905
- Cxcr2 (C-X-C motif chemokine receptor 2): (TS21, immunohistochemistry) PMID:11444905
- Cyp26a1 (cytochrome P450, family 26, subfamily a, polypeptide 1): (TS19, RNA in situ) PMID:10354487
- Dact1 (dishevelled-binding antagonist of beta-catenin 1): (TS20, knock-in reporter) PMID:24681206
- Dpt (dermatopontin): (TS23, RNA in situ) PMID:21267068
- Emilin1 (elastin microfibril interfacer 1): (TS23, RNA in situ) PMID:21267068
- Fap (fibroblast activation protein): (TS23, RNA in situ) PMID:21267068
- Fbln5 (fibulin 5): (TS23, RNA in situ) PMID:21267068
- Flrt2 (fibronectin leucine rich transmembrane protein 2): (TS17, RNA in situ) PMID:16872596
- Fn1 (fibronectin 1): (TS20, immunohistochemistry) PMID:15739233
- Fzd3 (frizzled class receptor 3): (TS17, RNA in situ) PMID:10559494
- Gask1b (golgi associated kinase 1B): (TS23, RNA in situ) PMID:21267068
- Gdf10 (growth differentiation factor 10): (TS23, RNA in situ) PMID:21267068
- Gsc (goosecoid homeobox): (TS17, immunohistochemistry) PMID:9533949
- Gtf2ird1 (general transcription factor II I repeat domain-containing 1): (TS17, knock-in reporter) PMID:17239664
- Hic1 (hypermethylated in cancer 1): (TS19, RNA in situ) PMID:10072440
- Hoxa5 (homeobox A5): (TS20, RNA in situ) PMID:10030592; (TS19, immunohistochemistry) PMID:35557949; 1 more
- Hoxb6 (homeobox B6): (TS19, RNA in situ) PMID:8104549; (TS19, RNA in situ) PMID:8786996
- Hoxd8 (homeobox D8): (TS20, RNA in situ) PMID:1982431
- Hsp90b1 (heat shock protein 90, beta (Grp94), member 1): (TS23, RNA in situ) PMID:21267068
- Htra1 (HtrA serine peptidase 1): (TS20, RNA in situ) PMID:14973287; (TS22, RNA in situ) PMID:14973287
- Igdcc4 (immunoglobulin superfamily, DCC subclass, member 4): (TS17, RNA in situ) PMID:10708514
- Inhba (inhibin beta-A): (TS20, RNA in situ) PMID:7821227
- Isl1 (ISL1 transcription factor, LIM/homeodomain): (TS23, knock-in reporter) PMID:23906961
- Itga1 (integrin alpha 1): (TS20, RNA in situ) PMID:15739233
- Itga4 (integrin alpha 4): (TS20, immunohistochemistry) PMID:15739233
- Itga5 (integrin alpha 5 (fibronectin receptor alpha)): (TS20, RNA in situ) PMID:15739233
- Itgav (integrin alpha V): (TS20, RNA in situ) PMID:15739233
- Lipf (lipase F, gastric type): (TS23, RNA in situ) PMID:21267068
- Lrrtm1 (leucine rich repeat transmembrane neuronal 1): (TS23, RNA in situ) PMID:21267068
- Mab21l2 (mab-21-like 2): (TS17, RNA in situ) PMID:19482073
- Map3k5 (mitogen-activated protein kinase kinase kinase 5): (TS17, RNA in situ) PMID:17602894; (TS19, RNA in situ) PMID:17602894
- Mcc (mutated in colorectal cancers): (TS19, knock-in reporter) PMID:22016184; (TS20, knock-in reporter) PMID:22016184
- Meox1 (mesenchyme homeobox 1): (TS19, immunohistochemistry) PMID:9032023
- Meox2 (mesenchyme homeobox 2): (TS19, immunohistochemistry) PMID:9032023
- Mmp16 (matrix metallopeptidase 16): (TS23, RNA in situ) PMID:21267068
- Ms4a7 (membrane-spanning 4-domains, subfamily A, member 7): (TS23, RNA in situ) PMID:21267068
- Msx1 (msh homeobox 1): (TS21, knock-in reporter) PMID:9256350
- Myf5 (myogenic factor 5): (TS19, RNA in situ) PMID:8565855
- Myog (myogenin): (TS20, immunohistochemistry) PMID:15739233; (TS19, RNA in situ) PMID:8565855; 1 more
- Ndnf (neuron-derived neurotrophic factor): (TS23, RNA in situ) PMID:21267068
- Nefl (neurofilament, light polypeptide): (TS23, RNA in situ) PMID:21267068
- Odr4 (odr4 GPCR localization factor homolog): (TS23, RNA in situ) PMID:21267068
- Ogn (osteoglycin): (TS23, RNA in situ) PMID:21267068
- Osr1 (odd-skipped related transcription factor 1): (TS23, RNA in situ) PMID:21267068
- Pamr1 (peptidase domain containing associated with muscle regeneration 1): (TS23, RNA in situ) PMID:21267068
- Pbx1 (pre B cell leukemia homeobox 1): (TS20, immunohistochemistry) PMID:22315423
- Pdlim4 (PDZ and LIM domain 4): (TS23, RNA in situ) PMID:21267068
- Per1 (period circadian clock 1): (TS22, immunohistochemistry) PMID:35149920
- Pitx1 (paired-like homeodomain transcription factor 1): (TS19, RNA in situ) PMID:9226452
- Pitx2 (paired-like homeodomain transcription factor 2): (TS19, knock-in reporter) PMID:17166778; (TS20, knock-in reporter) PMID:17166778; 2 more
- Plac1 (placental specific protein 1): (TS23, RNA in situ) PMID:21267068
- Plxdc2 (plexin domain containing 2): (TS23, RNA in situ) PMID:21267068
- Popdc2 (popeye domain containing 2): (TS17, knock-in reporter) PMID:18189275
- Prrx1 (paired related homeobox 1): (TS22, RNA in situ) PMID:7577675
- Rdh10 (retinol dehydrogenase 10 (all-trans)): (TS17, RNA in situ) PMID:17473173
- Scara3 (scavenger receptor class A, member 3): (TS23, RNA in situ) PMID:21267068
- Scrib (scribbled planar cell polarity): (TS17, RNA in situ) PMID:12499390
- Scx (scleraxis scleraxis bHLH transcription factor): (TS17, RNA in situ) PMID:7729571
- Sox9 (SRY (sex determining region Y)-box 9): (TS20, RNA in situ) PMID:10572046; (TS17, RNA in situ) PMID:10572046
- Sp4 (trans-acting transcription factor 4): (TS21, RNA in situ) PMID:8660867
- Spi1 (Spi-1 proto-oncogene): (TS20, RNA in situ) PMID:10381505
- Tagln (transgelin): (TS23, RNA in situ) PMID:21267068
- Tbx2 (T-box 2): (TS20, RNA in situ) PMID:15042700
- Tgfb1 (transforming growth factor, beta 1): (TS17, immunohistochemistry) PMID:1811953
- Tgfbr2 (transforming growth factor, beta receptor II): (TS17, RNA in situ) PMID:8541216
- Trem2 (triggering receptor expressed on myeloid cells 2): (TS23, RNA in situ) PMID:21267068
- Vat1l (vesicle amine transport protein 1 like): (TS23, RNA in situ) PMID:21267068
- Wnt11 (WNT family member 11): (TS21, RNA in situ) PMID:25727890; (TS21, RNA in situ) PMID:26093309
- Wnt2 (WNT family member 2): (TS17, RNA in situ) PMID:2693041; (TS21, RNA in situ) PMID:25727890
- Wnt2b (wingless-type MMTV integration siteWNT): (TS21, RNA in situ) PMID:25727890
- Wnt3a (WNT family member 3A): (TS17, RNA in situ) PMID:2001840
- Wnt5a (WNT family member 5A): (TS21, RNA in situ) PMID:25727890
- Wnt7b (WNT family member 7B): (TS21, RNA in situ) PMID:25727890
- Wt1 (WT1 transcription factor): (TS21, RNA in situ) PMID:8382938
- Zfp503 (zinc finger protein 503): (TS19, RNA in situ) PMID:18351672
- Zfpm2 (zinc finger protein, multitype 2): (TS21, RNA in situ) PMID:10330188

Structure: body wall mesenchyme
Identifier: EMAPA:16893
Parent terms: part of trunk mesenchyme; part of body wall
